Organism: Homo sapiens
Source: Enrichr library HuBMAP ASCT plus B augmented w RNAseq Coexpression
Set type: marker genes of a cell type
Resource: https://hubmapconsortium.github.io/ccf-asct-reporter/

Genes (101):
ADAMTS5, AMOT, ANGPTL2, APCDD1, ARMCX2, ATP9A, BGN, BMPR2, BOC, C14orf132, C1QTNF5, CCNG2, CDH11, CNTN3, COL14A1, COL1A2, COL3A1, CPE, CRYAB, CXCL12, DAAM2, DCN, DIP2C, DKK3, EDNRA,
EFS, FAM13C, FBXL7, FGF7, FIBIN, FMOD, FRZB, FSTL1, GFRA1, GJA1, GLI3, ID4, IGFBP5, ISLR, LDB2, LMOD1, LUM, MAP2, MAP6, MAPK10, MXRA5, NCKAP5, NFASC, NFATC4, NOTCH3,
NTM, NTRK2, NYNRIN, PABPC5, PALLD, PAMR1, PARD3B, PBX1, PCDH18, PCDH19, PCDHB10, PCDHB12, PCDHB15, PCDHB3, PCDHB4, PCDHB7, PCDHGB7, PCDHGC3, PDGFRA, PDZRN3, PLPPR4, POSTN, PRICKLE2, PRKG1, PRRX1,
PRUNE2, PTN, RAI2, RCAN2, RNF152, RNF180, RUNX1T1, SCUBE2, SEMA5A, SEMA6D, SLC22A17, SLC2A10, SMOC2, SOD3, SPARCL1, SSPN, SULF1, TCEAL7, THBS2, THY1, TIMP3, TMEM47, TRIL, TRIM2, TSPAN11,
ZNF423

Gene list: Inh L1-3 Vip Hspb6 (id:290)
